Relations of Homo sapiens WT1 in MSigDB transcription factor motif sets, through Pathway Commons

WT1 has its expression controlled by MAZ; MYOD1; SMAD1; SP1; TCF3; ZEB1.